Organism: Homo sapiens
Source: miEAA, MNDR precursor

microRNAs (420):
hsa-let-7b, hsa-let-7c, hsa-let-7d, hsa-let-7e, hsa-let-7g, hsa-let-7i, hsa-mir-1-1, hsa-mir-1-2, hsa-mir-100, hsa-mir-106a, hsa-mir-106b, hsa-mir-107, hsa-mir-10a, hsa-mir-10b, hsa-mir-1179, hsa-mir-1180, hsa-mir-1181, hsa-mir-1183, hsa-mir-1202, hsa-mir-1207, hsa-mir-122, hsa-mir-1224, hsa-mir-1227, hsa-mir-1228, hsa-mir-1229,
hsa-mir-1231, hsa-mir-1234, hsa-mir-1236, hsa-mir-1245a, hsa-mir-1245b, hsa-mir-1246, hsa-mir-1247, hsa-mir-1249, hsa-mir-1256, hsa-mir-1258, hsa-mir-125a, hsa-mir-126, hsa-mir-1260a, hsa-mir-1266, hsa-mir-127, hsa-mir-1271, hsa-mir-1273c, hsa-mir-1275, hsa-mir-1286, hsa-mir-1287, hsa-mir-1290, hsa-mir-1293, hsa-mir-1296, hsa-mir-1297, hsa-mir-1299,
hsa-mir-1301, hsa-mir-1303, hsa-mir-1305, hsa-mir-130a, hsa-mir-130b, hsa-mir-132, hsa-mir-1322, hsa-mir-1323, hsa-mir-133a-1, hsa-mir-133a-2, hsa-mir-134, hsa-mir-135b, hsa-mir-136, hsa-mir-137, hsa-mir-139, hsa-mir-140, hsa-mir-141, hsa-mir-142, hsa-mir-143, hsa-mir-144, hsa-mir-145, hsa-mir-1469, hsa-mir-146a, hsa-mir-146b, hsa-mir-1471,
hsa-mir-147a, hsa-mir-147b, hsa-mir-148a, hsa-mir-148b, hsa-mir-149, hsa-mir-150, hsa-mir-151a, hsa-mir-151b, hsa-mir-152, hsa-mir-154, hsa-mir-155, hsa-mir-15a, hsa-mir-15b, hsa-mir-17, hsa-mir-181c, hsa-mir-181d, hsa-mir-182, hsa-mir-1827, hsa-mir-183, hsa-mir-184, hsa-mir-185, hsa-mir-186, hsa-mir-187, hsa-mir-188, hsa-mir-18a,
hsa-mir-18b, hsa-mir-1909, hsa-mir-190a, hsa-mir-190b, hsa-mir-191, hsa-mir-1915, hsa-mir-192, hsa-mir-193a, hsa-mir-193b, hsa-mir-195, hsa-mir-196b, hsa-mir-197, hsa-mir-198, hsa-mir-199b, hsa-mir-19a, hsa-mir-19b-1, hsa-mir-200a, hsa-mir-200b, hsa-mir-200c, hsa-mir-202, hsa-mir-204, hsa-mir-205, hsa-mir-206, hsa-mir-208a, hsa-mir-208b,
hsa-mir-20a, hsa-mir-20b, hsa-mir-21, hsa-mir-210, hsa-mir-211, hsa-mir-2110, hsa-mir-212, hsa-mir-214, hsa-mir-215, hsa-mir-216a, hsa-mir-216b, hsa-mir-217, hsa-mir-22, hsa-mir-221, hsa-mir-222, hsa-mir-223, hsa-mir-224, hsa-mir-2355, hsa-mir-23a, hsa-mir-23b, hsa-mir-25, hsa-mir-26b, hsa-mir-27a, hsa-mir-27b, hsa-mir-28,
hsa-mir-2861, hsa-mir-296, hsa-mir-297, hsa-mir-298, hsa-mir-299, hsa-mir-29a, hsa-mir-29c, hsa-mir-300, hsa-mir-301a, hsa-mir-301b, hsa-mir-302a, hsa-mir-302b, hsa-mir-302c, hsa-mir-302d, hsa-mir-302e, hsa-mir-302f, hsa-mir-30a, hsa-mir-30b, hsa-mir-30d, hsa-mir-30e, hsa-mir-31, hsa-mir-3148, hsa-mir-3151, hsa-mir-3163, hsa-mir-3186,
hsa-mir-3196, hsa-mir-32, hsa-mir-320a, hsa-mir-320e, hsa-mir-323a, hsa-mir-323b, hsa-mir-324, hsa-mir-325, hsa-mir-326, hsa-mir-328, hsa-mir-330, hsa-mir-331, hsa-mir-335, hsa-mir-337, hsa-mir-338, hsa-mir-339, hsa-mir-33a, hsa-mir-33b, hsa-mir-340, hsa-mir-342, hsa-mir-345, hsa-mir-346, hsa-mir-34a, hsa-mir-34b, hsa-mir-34c,
hsa-mir-361, hsa-mir-362, hsa-mir-363, hsa-mir-365a, hsa-mir-365b, hsa-mir-367, hsa-mir-369, hsa-mir-370, hsa-mir-371a, hsa-mir-372, hsa-mir-373, hsa-mir-374a, hsa-mir-374b, hsa-mir-375, hsa-mir-376b, hsa-mir-376c, hsa-mir-377, hsa-mir-378a, hsa-mir-378b, hsa-mir-378c, hsa-mir-378e, hsa-mir-378f, hsa-mir-378g, hsa-mir-378h, hsa-mir-378i,
hsa-mir-379, hsa-mir-381, hsa-mir-382, hsa-mir-383, hsa-mir-384, hsa-mir-3940, hsa-mir-409, hsa-mir-410, hsa-mir-411, hsa-mir-421, hsa-mir-422a, hsa-mir-423, hsa-mir-424, hsa-mir-425, hsa-mir-4257, hsa-mir-429, hsa-mir-4306, hsa-mir-431, hsa-mir-432, hsa-mir-433, hsa-mir-448, hsa-mir-449a, hsa-mir-449b, hsa-mir-449c, hsa-mir-450b,
hsa-mir-451a, hsa-mir-451b, hsa-mir-452, hsa-mir-454, hsa-mir-455, hsa-mir-483, hsa-mir-484, hsa-mir-485, hsa-mir-487a, hsa-mir-487b, hsa-mir-488, hsa-mir-489, hsa-mir-490, hsa-mir-491, hsa-mir-492, hsa-mir-493, hsa-mir-494, hsa-mir-495, hsa-mir-497, hsa-mir-498, hsa-mir-499a, hsa-mir-499b, hsa-mir-500a, hsa-mir-500b, hsa-mir-501,
hsa-mir-502, hsa-mir-503, hsa-mir-504, hsa-mir-505, hsa-mir-506, hsa-mir-507, hsa-mir-508, hsa-mir-510, hsa-mir-511, hsa-mir-513b, hsa-mir-513c, hsa-mir-517a, hsa-mir-517c, hsa-mir-518b, hsa-mir-518c, hsa-mir-518e, hsa-mir-518f, hsa-mir-519b, hsa-mir-519c, hsa-mir-519d, hsa-mir-519e, hsa-mir-520a, hsa-mir-520b, hsa-mir-520c, hsa-mir-520d,
hsa-mir-520e, hsa-mir-520f, hsa-mir-520g, hsa-mir-520h, hsa-mir-522, hsa-mir-523, hsa-mir-524, hsa-mir-525, hsa-mir-526b, hsa-mir-527, hsa-mir-532, hsa-mir-539, hsa-mir-542, hsa-mir-544a, hsa-mir-544b, hsa-mir-545, hsa-mir-548b, hsa-mir-548c, hsa-mir-551a, hsa-mir-552, hsa-mir-557, hsa-mir-561, hsa-mir-564, hsa-mir-567, hsa-mir-569,
hsa-mir-570, hsa-mir-571, hsa-mir-572, hsa-mir-574, hsa-mir-575, hsa-mir-577, hsa-mir-582, hsa-mir-583, hsa-mir-584, hsa-mir-589, hsa-mir-590, hsa-mir-591, hsa-mir-592, hsa-mir-593, hsa-mir-595, hsa-mir-596, hsa-mir-598, hsa-mir-599, hsa-mir-600, hsa-mir-601, hsa-mir-602, hsa-mir-603, hsa-mir-605, hsa-mir-608, hsa-mir-610,
hsa-mir-611, hsa-mir-612, hsa-mir-614, hsa-mir-615, hsa-mir-616, hsa-mir-617, hsa-mir-619, hsa-mir-621, hsa-mir-622, hsa-mir-624, hsa-mir-625, hsa-mir-627, hsa-mir-628, hsa-mir-629, hsa-mir-630, hsa-mir-632, hsa-mir-633, hsa-mir-635, hsa-mir-636, hsa-mir-637, hsa-mir-638, hsa-mir-640, hsa-mir-641, hsa-mir-642a, hsa-mir-642b,
hsa-mir-646, hsa-mir-647, hsa-mir-648, hsa-mir-650, hsa-mir-652, hsa-mir-654, hsa-mir-655, hsa-mir-657, hsa-mir-658, hsa-mir-659, hsa-mir-660, hsa-mir-661, hsa-mir-662, hsa-mir-663a, hsa-mir-663b, hsa-mir-668, hsa-mir-671, hsa-mir-675, hsa-mir-708, hsa-mir-711, hsa-mir-718, hsa-mir-744, hsa-mir-758, hsa-mir-760, hsa-mir-765,
hsa-mir-766, hsa-mir-767, hsa-mir-769, hsa-mir-873, hsa-mir-874, hsa-mir-885, hsa-mir-922, hsa-mir-92a-1, hsa-mir-92b, hsa-mir-93, hsa-mir-933, hsa-mir-935, hsa-mir-938, hsa-mir-942, hsa-mir-944, hsa-mir-95, hsa-mir-96, hsa-mir-98, hsa-mir-99a, hsa-mir-99b

microRNA set: Musculoskeletal abnormalities
